Disease: persistent Mullerian duct syndrome
Species: Danio rerio
Database: Alliance of Genome Resources disease annotations
Description: A pseudohermaphroditism that is characterized by the persistence of Mullerian duct derivatives (i.e. uterus, cervix, fallopian tubes and upper two thirds of vagina) in a phenotypically and karyotypically male.
Identifier: DOID:0050791
Synonyms: AMHR2-related condition; FEMALE GENITAL DUCTS IN OTHERWISE NORMAL MALE; hernia uteri inguinale; Persistent M?llerian Duct Syndrome; persistent Muellerian duct syndrome; persistent mullerian duct syndrome, types 1 and 2
Parent terms: is a reproductive system disease; is a syndrome; is a pseudohermaphroditism; is a 46, XY Disorders of Sex Development
Evidence codes: IEA electronic annotation

Associated genes (1):
- amh (anti-Mullerian hormone): implicated via orthology, IEA based on AMH (Hsa)
